# Runx1 (runt related transcription factor 1) (part 4 of 5)

Organism: Mus musculus
Source: TFLink, small- and large-scale evidence

Targets, continued:
Pafah1b3, Pafah2, Pag1, Pagr1a, Pagr1b, Paics, Paip1, Paip2, Paip2b, Pak1, Pak1ip1, Pak2, Pak3, Pak4, Pak6, Pakap, Palb2, Pald1, Palld, Palm, Palm3, Palmd, Pals1, Pals2, Pam,
Pam16, Pamr1, Pan2, Pan3, Pank1, Pank2, Pank3, Pank4, Panx1, Panx2, Panx3, Paox, Papln, Papola, Papolb, Papolg, Pappa2, Papss1, Paqr3, Paqr4, Paqr5, Paqr6, Paqr7, Paqr8, Paqr9,
Pard3, Pard3b, Pard6a, Pard6b, Pard6g, Parg, Park7, Parl, Parm1, Parn, Parp10, Parp11, Parp12, Parp14, Parp16, Parp2, Parp3, Parp4, Parp6, Parp8, Parp9, Parpbp, Pars2, Parva, Parvb,
Parvg, Pask, Pate11, Pate14, Pate2, Patj, Patl1, Patl2, Patz1, Pawr, Pax1, Pax2, Pax3, Pax4, Pax5, Pax6, Pax7, Pax8, Pax9, Paxbp1, Paxip1, Paxx, Pbdc1, Pbk, Pbld1,
Pbld2, Pbp2, Pbrm1, Pbsn, Pbx1, Pbx2, Pbx3, Pbx4, Pbxip1, Pcbd1, Pcbd2, Pcbp1, Pcbp2, Pcbp3, Pcbp4, Pcca, Pccb, Pcdh1, Pcdh10, Pcdh11x, Pcdh15, Pcdh17, Pcdh18, Pcdh19, Pcdh7,
Pcdh8, Pcdh9, Pcdha11, Pcdha12, Pcdha4, Pcdha4b, Pcdha5, Pcdha7, Pcdha8, Pcdha9, Pcdhac1, Pcdhac2, Pcdhb1, Pcdhb10, Pcdhb13, Pcdhb16, Pcdhb8, Pcdhga1, Pcdhga10, Pcdhga11, Pcdhga12, Pcdhga2, Pcdhga3, Pcdhga8, Pcdhgb1,
Pcdhgb4, Pcdhgb5, Pcdhgb6, Pcdhgb7, Pcdhgc3, Pcdhgc4, Pcdhgc5, Pced1a, Pced1b, Pcf11, Pcgf1, Pcgf2, Pcgf3, Pcgf5, Pcgf6, Pcid2, Pcif1, Pck1, Pck2, Pclaf, Pclo, Pcm1, Pcmt1, Pcmtd1, Pcmtd2,
Pcna, Pcnp, Pcnt, Pcnx1, Pcnx2, Pcnx3, Pcnx4, Pcolce, Pcolce2, Pcp4, Pcp4l1, Pcsk1, Pcsk1n, Pcsk2, Pcsk4, Pcsk5, Pcsk6, Pcsk7, Pcsk9, Pctp, Pcx, Pcyox1, Pcyox1l, Pcyt1a, Pcyt1b,
Pcyt2, Pdap1, Pdcd1, Pdcd10, Pdcd11, Pdcd2, Pdcd2l, Pdcd4, Pdcd5, Pdcd6, Pdcd6ip, Pdcd7, Pdcl, Pdcl3, Pde10a, Pde11a, Pde12, Pde1a, Pde1b, Pde1c, Pde2a, Pde3b, Pde4a, Pde4b, Pde4c,
Pde4d, Pde4dip, Pde5a, Pde6c, Pde6d, Pde6h, Pde7a, Pde7b, Pde8a, Pde8b, Pde9a, Pdf, Pdgfa, Pdgfb, Pdgfc, Pdgfd, Pdgfra, Pdgfrb, Pdgfrl, Pdha1, Pdhb, Pdhx, Pdia3, Pdia4, Pdia5,
Pdia6, Pdik1l, Pdk1, Pdk2, Pdk3, Pdk4, Pdlim1, Pdlim2, Pdlim3, Pdlim4, Pdlim5, Pdlim7, Pdp1, Pdp2, Pdpk1, Pdpn, Pdpr, Pdrg1, Pds5a, Pds5b, Pdss1, Pdss2, Pdxdc1, Pdxk, Pdxp,
Pdzd11, Pdzd2, Pdzd4, Pdzd7, Pdzd8, Pdzd9, Pdzk1, Pdzk1ip1, Pdzph1, Pdzrn3, Pdzrn4, Pea15a, Peak1, Pear1, Pebp1, Pecam1, Pecr, Peds1, Pef1, Peg10, Peg12, Peg3, Peli1, Peli2, Peli3,
Pelo, Pelp1, Pemt, Penk, Pepd, Pepf, Per1, Per2, Per3, Perm1, Perp, Pes1, Pet100, Pet117, Pex1, Pex10, Pex11a, Pex11b, Pex11g, Pex12, Pex13, Pex14, Pex16, Pex19, Pex26,
Pex3, Pex5, Pex5l, Pex6, Pex7, Pf4, Pfas, Pfdn1, Pfdn2, Pfdn4, Pfdn5, Pfdn6, Pfkfb1, Pfkfb2, Pfkfb3, Pfkfb4, Pfkl, Pfkm, Pfkp, Pfn1, Pfn2, Pfn3, Pfn4, Pgam1, Pgam2,
Pgam5, Pgap1, Pgap2, Pgap3, Pgap4, Pgap6, Pgbd1, Pgbd5, Pgd, Pgf, Pgghg, Pggt1b, Pgk1, Pgls, Pglyrp1, Pglyrp2, Pglyrp4, Pgm1, Pgm2, Pgm2l1, Pgm3, Pgm5, Pgp, Pgpep1, Pgpep1l,
Pgr, Pgr15l, Pgrmc1, Pgrmc2, Pgs1, Phactr1, Phactr2, Phactr3, Phactr4, Phax, Phb1, Phb2, Phc2, Phc3, Pheta1, Pheta2, Phex, Phf1, Phf10, Phf11, Phf11a, Phf11b, Phf12, Phf13, Phf14,
Phf19, Phf2, Phf20, Phf20l1, Phf21a, Phf21b, Phf23, Phf24, Phf3, Phf5a, Phf6, Phf7, Phf8, Phgdh, Phip, Phka1, Phka2, Phkb, Phkg1, Phkg2, Phlda1, Phlda2, Phlda3, Phldb1, Phldb2,
Phldb3, Phlpp1, Phlpp2, Phospho1, Phospho2, Phox2a, Phpt1, Phrf1, Phtf1, Phtf2, Phxr2, Phxr4, Phyh, Phyhd1, Phyhipl, Phykpl, Pi15, Pi16, Pi4k2a, Pi4k2b, Pi4ka, Pi4kb, Pianp, Pias1, Pias2,
Pias3, Pias4, Pibf1, Picalm, Pick1, Pid1, Pidd1, Pierce2, Piezo1, Piezo2, Pif1, Piga, Pigb, Pigc, Pigf, Pigg, Pigh, Pigk, Pigl, Pigm, Pign, Pigo, Pigp, Pigq, Pigr,
Pigs, Pigt, Pigu, Pigv, Pigw, Pigx, Pigyl, Pigz, Pih1d1, Pih1d2, Pik3ap1, Pik3c2a, Pik3c2b, Pik3c2g, Pik3c3, Pik3ca, Pik3cb, Pik3cd, Pik3cg, Pik3ip1, Pik3r1, Pik3r2, Pik3r3, Pik3r4, Pik3r5,
Pik3r6, Pikfyve, Pilra, Pilrb1, Pilrb2, Pim2, Pim3, Pimreg, Pin1, Pin4, Pink1, Pinlyp, Pinx1, Pip4k2a, Pip4k2b, Pip4k2c, Pip4p1, Pip4p2, Pip5k1a, Pip5k1b, Pip5k1c, Pip5kl1, Pipox, Pir, Pira13,
Pirb, Pirt, Pisd, Pithd1, Pitpna, Pitpnb, Pitpnc1, Pitpnm1, Pitpnm2, Pitpnm3, Pitrm1, Pitx1, Pitx2, Pitx3, Piwil1, Piwil2, Piwil4, Pja1, Pja2, Pjvk, Pkd1, Pkd1l1, Pkd1l2, Pkd1l3, Pkd2,
Pkd2l1, Pkd2l2, Pkdcc, Pkdrej, Pkhd1l1, Pkia, Pkib, Pkig, Pkm, Pkmyt1, Pkn1, Pkn2, Pkn3, Pknox1, Pknox2, Pkp1, Pkp2, Pkp3, Pkp4, Pla1a, Pla2g10, Pla2g12a, Pla2g12b, Pla2g15, Pla2g1b,
Pla2g2c, Pla2g2d, Pla2g2e, Pla2g3, Pla2g4a, Pla2g4b, Pla2g4e, Pla2g4f, Pla2g5, Pla2g6, Pla2g7, Pla2r1, Plaa, Plaat1, Plaat3, Plaat5, Plac1, Plac8, Plag1, Plagl1, Plagl2, Plat, Platr25, Plau, Plaur,
Plb1, Plbd1, Plbd2, Plcb1, Plcb2, Plcb3, Plcb4, Plcd1, Plcd3, Plcd4, Plce1, Plcg1, Plcg2, Plch1, Plch2, Plcl1, Plcl2, Plcxd1, Plcxd2, Pld1, Pld2, Pld3, Pld4, Pld5, Pld6,
Plec, Plek, Plek2, Plekha1, Plekha2, Plekha3, Plekha4, Plekha5, Plekha6, Plekha7, Plekha8, Plekhb1, Plekhb2, Plekhd1, Plekhf1, Plekhf2, Plekhg1, Plekhg2, Plekhg3, Plekhg4, Plekhg5, Plekhh1, Plekhh2, Plekhh3, Plekhj1,
Plekhm1, Plekhm2, Plekhm3, Plekho1, Plekho2, Plekhs1, Plg, Plgrkt, Plin2, Plin3, Plin4, Plin5, Plk1, Plk2, Plk3, Plk4, Plk5, Pllp, Plod1, Plod2, Plod3, Plp1, Plp2, Plpbp, Plpp1,
Plpp2, Plpp3, Plpp4, Plpp5, Plpp6, Plpp7, Plppr1, Plppr2, Plppr3, Plppr4, Plppr5, Plrg1, Pls1, Pls3, Plscr1, Plscr1l1, Plscr2, Plscr3, Plscr4, Pltp, Plvap, Plxdc1, Plxdc2, Plxna1, Plxna2,
Plxna3, Plxna4, Plxnb1, Plxnb2, Plxnb3, Plxnc1, Plxnd1, Pm20d1, Pm20d2, Pmaip1, Pmel, Pmepa1, Pmf1, Pmis2, Pml, Pmm1, Pmm2, Pmp22, Pmpca, Pmpcb, Pms1, Pms2, Pmvk, Pnck, Pnisr,
Pnkd, Pnkp, Pnldc1, Pnlip, Pnliprp1, Pnliprp2, Pnma1, Pnma2, Pnma3, Pnma8a, Pnma8b, Pnmt, Pnn, Pno1, Pnp, Pnp2, Pnpla2, Pnpla3, Pnpla5, Pnpla6, Pnpla7, Pnpla8, Pnpo, Pnpt1, Pnrc1,
Pnrc2, Poc1a, Poc1b, Poc5, Podn, Podnl1, Podxl, Podxl2, Pofut1, Pofut2, Pofut4, Pogk, Poglut1, Poglut2, Poglut3, Pogz, Pola1, Pola2, Polb, Pold1, Pold2, Pold3, Pold4, Poldip2, Poldip3,
Pole, Pole2, Pole3, Pole4, Polg, Polg2, Polh, Poli, Polk, Poll, Polm, Poln, Polq, Polr1a, Polr1b, Polr1c, Polr1d, Polr1e, Polr1f, Polr1g, Polr1h, Polr1has, Polr2a, Polr2b, Polr2c,
Polr2d, Polr2e, Polr2f, Polr2g, Polr2h, Polr2i, Polr2j, Polr2k, Polr2l, Polr2m, Polr3a, Polr3b, Polr3c, Polr3d, Polr3e, Polr3f, Polr3g, Polr3gl, Polr3h, Polr3k, Polrmt, Pom121, Pom121l2, Pomc, Pomgnt1,
Pomgnt2, Pomk, Pomp, Pomt1, Pomt2, Pon2, Pon3, Pop1, Pop4, Pop5, Pop7, Popdc1, Popdc2, Popdc3, Por, Porcn, Postn, Pot1a, Pot1b, Pou2af1, Pou2af3, Pou2f1, Pou2f2, Pou3f1, Pou3f2,
Pou3f3, Pou3f4, Pou4f1, Pou4f2, Pou4f3, Pou5f1, Pou5f2, Pou6f1, Pou6f2, Ppa1, Ppa2, Ppan, Ppara, Ppard, Ppargc1b, Ppat, Ppbp, Ppcdc, Ppcs, Ppdpf, Ppef2, Ppfia1, Ppfia2, Ppfia3, Ppfia4,
Ppfibp1, Ppfibp2, Pphln1, Ppia, Ppib, Ppic, Ppid, Ppie, Ppif, Ppig, Ppih, Ppil1, Ppil2, Ppil3, Ppil4, Ppil6, Ppip5k1, Ppip5k2, Ppl, Ppm1a, Ppm1b, Ppm1d, Ppm1e, Ppm1f, Ppm1g,
Ppm1h, Ppm1j, Ppm1k, Ppm1l, Ppm1m, Ppme1, Ppox, Ppp1ca, Ppp1cb, Ppp1cc, Ppp1r10, Ppp1r11, Ppp1r12a, Ppp1r12b, Ppp1r12c, Ppp1r13b, Ppp1r13l, Ppp1r14a, Ppp1r14b, Ppp1r14bl, Ppp1r14c, Ppp1r14d, Ppp1r15a, Ppp1r15b, Ppp1r16a,
Ppp1r16b, Ppp1r18, Ppp1r1a, Ppp1r1b, Ppp1r2, Ppp1r21, Ppp1r26, Ppp1r27, Ppp1r35, Ppp1r36, Ppp1r36dn, Ppp1r37, Ppp1r3a, Ppp1r3b, Ppp1r3c, Ppp1r3d, Ppp1r3e, Ppp1r3f, Ppp1r42, Ppp1r7, Ppp1r8, Ppp1r9a, Ppp1r9b, Ppp2ca, Ppp2cb,
Ppp2r1a, Ppp2r1b, Ppp2r2a, Ppp2r2b, Ppp2r2c, Ppp2r2d, Ppp2r3a, Ppp2r3c, Ppp2r3d, Ppp2r5a, Ppp2r5b, Ppp2r5c, Ppp2r5d, Ppp2r5e, Ppp3ca, Ppp3cb, Ppp3cc, Ppp3r1, Ppp3r2, Ppp4c, Ppp4r1, Ppp4r2, Ppp4r3a, Ppp4r3b, Ppp4r4,
Ppp5c, Ppp6c, Ppp6r1, Ppp6r2, Ppp6r3, Pprc1, Ppt1, Ppt2, Pptc7, Ppwd1, Ppy, Pqbp1, Pradc1, Praf2, Prag1, Pram1, Pramel1, Pramel12, Prap1, Prb1a, Prc1, Prcc, Prcd, Prcp, Prdm1,
Prdm10, Prdm11, Prdm12, Prdm13, Prdm14, Prdm15, Prdm16, Prdm2, Prdm4, Prdm5, Prdm6, Prdm8, Prdm9, Prdx1, Prdx2, Prdx3, Prdx4, Prdx5, Prdx6, Preb, Prelid1, Prelid2, Prelid3a, Prelid3b, Prelp,
Prep, Prepl, Prex1, Prex2, Prf1, Prg3, Prg4, Prickle1, Prickle2, Prickle3, Prickle4, Prim1, Prim2, Prima1, Primpol, Prkaa1, Prkaa2, Prkab1, Prkab2, Prkaca, Prkacb, Prkag1, Prkag2, Prkag3, Prkar1a,
Prkar1b, Prkar2a, Prkar2b, Prkca, Prkcb, Prkcd, Prkce, Prkcg, Prkch, Prkci, Prkcq, Prkcsh, Prkcz, Prkd1, Prkd2, Prkd3, Prkdc, Prkg1, Prkg2, Prkn, Prkra, Prkrip1, Prkx, Prl3c1, Prl4a1,
Prl5a1, Prl6a1, Prl7a2, Prl7b1, Prlhr, Prlr, Prm2, Prm3, Prmt2, Prmt3, Prmt5, Prmt6, Prmt7, Prmt9, Prn, Prnd, Prnp, Prob1, Proc, Proca1, Procr, Prodh, Prodh2, Prok1, Prok2,
Prokr1, Prokr2, Prom1, Prom2, Prorp, Prorsd1, Pros1, Proser1, Proser2, Proser3, Prox1, Prox2, Prp2, Prpf18, Prpf19, Prpf3, Prpf31, Prpf38a, Prpf38b, Prpf39, Prpf4, Prpf40a, Prpf40b, Prpf4b, Prpf6,
Prpf8, Prph, Prph2, Prps1, Prps1l3, Prps2, Prpsap1, Prpsap2, Prr11, Prr12, Prr13, Prr14, Prr14l, Prr15, Prr15l, Prr16, Prr18, Prr19, Prr23a1, Prr29, Prr3, Prr33, Prr36, Prr5, Prr5l,
Prr7, Prr9, Prrc1, Prrc2a, Prrc2b, Prrc2c, Prrg1, Prrg2, Prrg3, Prrg4, Prrt1, Prrt1b, Prrt2, Prrt3, Prrt4, Prrx1, Prrx2, Prss12, Prss16, Prss2, Prss21, Prss23, Prss27, Prss29, Prss30,
Prss32, Prss33, Prss34, Prss35, Prss36, Prss38, Prss39, Prss40, Prss41, Prss42, Prss43, Prss44, Prss46, Prss47, Prss48, Prss50, Prss51, Prss53, Prss55, Prss57, Prss59, Prss8, Prtg, Prtn3, Prune1,
Prune2, Prx, Prxl2a, Prxl2b, Prxl2c, Psap, Psat1, Psd, Psd2, Psd3, Psd4, Psen1, Psen2, Psenen, Psg16, Psg26, Psip1, Pskh1, Psma1, Psma2, Psma3, Psma4, Psma5, Psma6, Psma7,
Psma8, Psmb1, Psmb10, Psmb11, Psmb2, Psmb3, Psmb4, Psmb5, Psmb6, Psmb7, Psmb8, Psmb9, Psmc1, Psmc2, Psmc3, Psmc3ip, Psmc4, Psmc5, Psmc6, Psmd1, Psmd10, Psmd11, Psmd12, Psmd13, Psmd14,
Psmd2, Psmd3, Psmd4, Psmd5, Psmd6, Psmd7, Psmd8, Psmd9, Psme1, Psme2, Psme3, Psme3ip1, Psme4, Psmf1, Psmg1, Psmg2, Psmg3, Psmg4, Pspc1, Psph, Psrc1, Pstk, Pstpip1, Pstpip2, Ptafr,
Ptbp1, Ptbp2, Ptbp3, Ptcd1, Ptcd2, Ptcd3, Ptch1, Ptch2, Ptchd1, Ptchd1as, Ptchd3, Ptchd4, Ptcra, Ptdss1, Ptdss2, Pten, Pter, Ptf1a, Ptgdr, Ptgdr2, Ptgds, Ptger1, Ptger2, Ptger3, Ptger4,
Ptges, Ptges2, Ptges3, Ptges3l, Ptgfr, Ptgfrn, Ptgir, Ptgis, Ptgr1, Ptgr2, Ptgr3, Ptgs1, Ptgs2, Pth, Pth1r, Pth2, Pth2r, Pthlh, Ptk2, Ptk2b, Ptk7, Ptma, Ptms, Ptn, Ptov1,
Ptp4a1, Ptp4a2, Ptp4a3, Ptpa, Ptpdc1, Ptpn1, Ptpn11, Ptpn12, Ptpn13, Ptpn14, Ptpn18, Ptpn2, Ptpn20, Ptpn21, Ptpn22, Ptpn23, Ptpn3, Ptpn4, Ptpn5, Ptpn6, Ptpn7, Ptpn9, Ptpra, Ptprc, Ptprcap,
Ptprd, Ptpre, Ptprf, Ptprg, Ptprh, Ptprj, Ptprk, Ptprm, Ptprn, Ptprn2, Ptpro, Ptprr, Ptprs, Ptprt, Ptpru, Ptprz1, Ptrh1, Ptrh2, Ptrhd1, Pts, Pttg1, Pttg1ip, Pttg1ip2, Ptx3, Puf60,
Pum1, Pum2, Pum3, Pura, Purb, Purg, Pus1, Pus10, Pus3, Pus7, Pus7l, Pusl1, Pvalb, Pvr, Pwp1, Pwp2, Pwwp2a, Pwwp2b, Pwwp3a, Pwwp3b, Pxdc1, Pxdn, Pxk, Pxmp2, Pxmp4,
Pxn, Pxylp1, Pycard, Pycr1, Pycr2, Pycr3, Pygb, Pygl, Pygm, Pygo1, Pygo2, Pym1, Pyroxd1, Pyroxd2, Pyurf, Pzp2, Qars1, Qdpr, Qki, Qng1, Qpctl, Qprt, Qrfp, Qrfpr, Qrfprl,
Qrich1, Qrich2, Qrsl1, Qser1, Qsox1, Qsox2, Qtgal, Qtman, Qtrt1, Qtrt2, R3hcc1, R3hcc1l, R3hdm1, R3hdm2, R3hdm4, Rab10, Rab11a, Rab11b, Rab11fip1, Rab11fip2, Rab11fip3, Rab11fip4, Rab11fip5, Rab12, Rab13,
Rab14, Rab15, Rab17, Rab18, Rab19, Rab1a, Rab1b, Rab20, Rab21, Rab22a, Rab23, Rab24, Rab25, Rab26, Rab27a, Rab27b, Rab28, Rab29, Rab2a, Rab2b, Rab30, Rab31, Rab32, Rab33a, Rab33b,
Rab34, Rab35, Rab36, Rab37, Rab38, Rab39a, Rab39b, Rab3a, Rab3b, Rab3c, Rab3d, Rab3gap1, Rab3gap2, Rab3il1, Rab3ip, Rab40b, Rab40c, Rab42, Rab43, Rab44, Rab4a, Rab4b, Rab5a, Rab5b, Rab5c,
Rab5if, Rab6a, Rab6b, Rab7, Rab7b, Rab8a, Rab8b, Rab9, Rabac1, Rabep1, Rabep2, Rabepk, Rabgap1, Rabgap1l, Rabgef1, Rabggta, Rabggtb, Rabif, Rabl2, Rabl3, Rabl6, Rac1, Rac2, Rac3, Racgap1,
Rack1, Rad1, Rad17, Rad18, Rad21, Rad23a, Rad23b, Rad50, Rad51, Rad51ap1, Rad51ap2, Rad51b, Rad51c, Rad51d, Rad52, Rad54b, Rad54l, Rad54l2, Rad9a, Rad9b, Radil, Radx, Rae1, Raet1e, Raf1,
Rag1, Rag2, Rai1, Rai14, Rai2, Rala, Ralb, Ralbp1, Ralgapa1, Ralgapa2, Ralgapb, Ralgds, Ralgps1, Ralgps2, Raly, Ramac, Ramacl, Ramp1, Ramp2, Ramp3, Ran, Ranbp1, Ranbp10, Ranbp17, Ranbp2,
Ranbp3, Ranbp6, Ranbp9, Rangap1, Rangrf, Rap1a, Rap1b, Rap1gap, Rap1gap2, Rap1gds1, Rap2a, Rap2b, Rap2c, Rapgef1, Rapgef2, Rapgef3, Rapgef4, Rapgef5, Rapgef6, Rapgefl1, Raph1, Rapsn, Rara, Rarb, Rarg,
Rarres1, Rarres2, Rars1, Rars2, Rasa1, Rasa2, Rasa3, Rasa4, Rasal1, Rasal2, Rasal3, Rasd1, Rasd2, Rasef, Rasgef1a, Rasgef1b, Rasgef1c, Rasgrf1, Rasgrf2, Rasgrp1, Rasgrp2, Rasgrp3, Rasgrp4, Rasip1, Rasl10a,
Rasl10b, Rasl11a, Rasl11b, Rasl12, Rasl2-9, Rassf1, Rassf10, Rassf2, Rassf3, Rassf4, Rassf5, Rassf6, Rassf7, Rassf8, Raver1, Raver2, Rb1, Rb1cc1, Rbak, Rbbp4, Rbbp5, Rbbp6, Rbbp7, Rbbp8, Rbbp9,
Rbck1, Rbfa, Rbfox2, Rbfox3, Rbis, Rbks, Rbl1, Rbl2, Rbm10, Rbm11, Rbm12, Rbm12b1, Rbm12b2, Rbm14, Rbm15, Rbm15b, Rbm17, Rbm18, Rbm19, Rbm20, Rbm22, Rbm24, Rbm25, Rbm26, Rbm27,
Rbm28, Rbm3, Rbm33, Rbm34, Rbm38, Rbm39, Rbm4, Rbm41, Rbm42, Rbm43, Rbm44, Rbm45, Rbm46, Rbm47, Rbm48, Rbm4b, Rbm5, Rbm6, Rbm7, Rbm8a, Rbms1, Rbms2, Rbms3, Rbmx, Rbmx2,
Rbmxl1, Rbmxl2, Rbp1, Rbp2, Rbp4, Rbp7, Rbpj, Rbpjl, Rbpms, Rbpms2, Rbsn, Rbx1, Rc3h1, Rc3h2, Rcan1, Rcan2, Rcan3, Rcbtb1, Rcbtb2, Rcc1, Rcc1l, Rcc2, Rccd1, Rce1, Rchy1,
Rcl1, Rcn1, Rcn2, Rcn3, Rcor1, Rcor2, Rcor3, Rcsd1, Rcvrn, Rd3, Rd3l, Rdh1, Rdh10, Rdh11, Rdh12, Rdh13, Rdh14, Rdh16f1, Rdh19, Rdh5, Rdh7, Rdm1, Rdx, Rec114, Rec8,
Reck, Recql, Recql4, Recql5, Reep1, Reep2, Reep3, Reep4, Reep5, Reep6, Reg4, Rela, Relb, Relch, Rell1, Rell2, Reln, Relt, Rem1, Rem2, Ren1, Renbp, Rep15, Repin1, Reps1,
Reps2, Rer1, Rere, Rerg, Rergl, Resf1, Rest, Retreg1, Retreg2, Retreg3, Retsat, Rev1, Rev3l, Rex1bd, Rexo1, Rexo2, Rexo4, Rexo5, Rfc1, Rfc2, Rfc3, Rfc4, Rfc5, Rfesd, Rffl,
Rfk, Rflna, Rflnb, Rfng, Rft1, Rftn1, Rfwd3, Rfx1, Rfx2, Rfx3, Rfx4, Rfx5, Rfx6, Rfx7, Rfx8, Rfxank, Rfxap, Rgcc, Rgl1, Rgl2, Rgl3, Rgma, Rgmb, Rgp1, Rgr,
Rgs1, Rgs10, Rgs11, Rgs12, Rgs13, Rgs14, Rgs16, Rgs17, Rgs18, Rgs19, Rgs2, Rgs20, Rgs21, Rgs22, Rgs3, Rgs4, Rgs5, Rgs6, Rgs7, Rgs7bp, Rgs8, Rgs9, Rgs9bp, Rgsl1, Rhbdd1,
Rhbdd2, Rhbdd3, Rhbdf1, Rhbdf2, Rhbdl1, Rhbdl2, Rhbdl3, Rhbg, Rhcg, Rhd, Rheb, Rhebl1, Rhno1, Rho, Rhoa, Rhob, Rhobtb1, Rhobtb2, Rhobtb3, Rhoc, Rhod, Rhof, Rhog, Rhoh, Rhoj,
Rhoq, Rhot1, Rhot2, Rhou, Rhov, Rhox1, Rhpn1, Rhpn2, Ribc1, Ribc2, Ric1, Ric3, Ric8a, Ric8b, Rictor, Rida, Rif1, Rigi, Riiad1, Rilp, Rilpl1, Rilpl2, Rimbp2, Rimbp3, Rimkla,
Rimklb, Rims1, Rims2, Rims3, Rims4, Rin1, Rin2, Rin3, Ring1, Rinl, Rint1, Riok1, Riok2, Riok3, Riox1, Riox2, Ripk1, Ripk2, Ripk3, Ripk4, Ripor1, Ripor2, Ripor3, Ripply1, Ripply2,
Ripply3, Rit1, Rita1, Rlbp1, Rlf, Rlim, Rln1, Rln3, Rmc1, Rmdn1, Rmdn2, Rmdn3, Rmi1, Rmi2, Rmnd1, Rmnd5a, Rmnd5b, Rmp64, Rnase10, Rnase12, Rnase13, Rnase4, Rnase6, Rnaseh1, Rnaseh2a,
Rnaseh2b, Rnaseh2c, Rnasek, Rnasel, Rnaset2a, Rnaset2b, Rnd1, Rnd2, Rnd3, Rnf10, Rnf103, Rnf11, Rnf111, Rnf113a1, Rnf113a2, Rnf114, Rnf115, Rnf121, Rnf122, Rnf123, Rnf126, Rnf128, Rnf13, Rnf130, Rnf135,
Rnf138, Rnf139, Rnf14, Rnf141, Rnf144a, Rnf144b, Rnf145, Rnf146, Rnf148, Rnf149, Rnf150, Rnf151, Rnf152, Rnf157, Rnf166, Rnf167, Rnf168, Rnf169, Rnf17, Rnf170, Rnf180, Rnf181, Rnf182, Rnf183, Rnf185,
Rnf187, Rnf19a, Rnf19b, Rnf2, Rnf20, Rnf207, Rnf208, Rnf212, Rnf213, Rnf214, Rnf215, Rnf216, Rnf217, Rnf220, Rnf224, Rnf225, Rnf227, Rnf24, Rnf25, Rnf26, Rnf26rt, Rnf31, Rnf32, Rnf34, Rnf38,
Rnf39, Rnf4, Rnf40, Rnf41, Rnf43, Rnf44, Rnf5, Rnf6, Rnf7, Rnf7l, Rnf8, Rnft1, Rnft2, Rngtt, Rnh1, Rnls, Rnmt, Rnpc3, Rnpep, Rnpepl1, Rnps1, Ro60, Robo1, Robo2, Robo3,
Robo4, Rock1, Rock2, Rogdi, Rom1, Romo1, Ropn1, Ropn1l, Ror1, Ror2, Rora, Rorb, Rorc, Ros1, Rp1l1, Rp2, Rp9, Rpa1, Rpa3, Rpain, Rpap1, Rpap2, Rpap3, Rpe, Rpf1,
Rpf2, Rpgr, Rpgrip1, Rpgrip1l, Rph3a, Rph3al, Rpia, Rpl10, Rpl10a, Rpl11, Rpl12, Rpl13, Rpl13a, Rpl14, Rpl15, Rpl17, Rpl18, Rpl18a, Rpl19, Rpl21, Rpl22, Rpl22l1, Rpl23, Rpl23a, Rpl24,
Rpl26, Rpl27, Rpl27a, Rpl28, Rpl29, Rpl3, Rpl30, Rpl31, Rpl32, Rpl34, Rpl35, Rpl35a, Rpl36, Rpl36a, Rpl37, Rpl37a, Rpl38, Rpl39, Rpl3l, Rpl4, Rpl41, Rpl5, Rpl6, Rpl7, Rpl7a,
Rpl7l1, Rpl8, Rpl9, Rpl9-ps1, Rplp0, Rplp1, Rplp2, Rpn1, Rpn2, Rpp14, Rpp21, Rpp25, Rpp25l, Rpp30, Rpp38, Rpp40, Rprd1a, Rprd1b, Rprd2, Rprm, Rprml, Rps10, Rps11, Rps12, Rps13,
Rps14, Rps15, Rps15a, Rps16, Rps17, Rps18, Rps19, Rps19bp1, Rps2, Rps20, Rps21, Rps23, Rps23rg1, Rps24, Rps25, Rps26, Rps27, Rps27a, Rps27l, Rps28, Rps29, Rps3, Rps3a1, Rps4x, Rps5,
Rps6, Rps6ka1, Rps6ka2, Rps6ka3, Rps6ka4, Rps6ka5, Rps6ka6, Rps6kb1, Rps6kb2, Rps6kc1, Rps6kl1, Rps7, Rps8, Rps9, Rpsa, Rptor, Rpusd1, Rpusd2, Rpusd3, Rpusd4, Rrad, Rraga, Rragb, Rragc, Rragd,
Rras, Rras2, Rrbp1, Rreb1, Rrh, Rrm1, Rrm2, Rrm2b, Rrn3, Rrp1, Rrp12, Rrp15, Rrp1b, Rrp36, Rrp7a, Rrp8, Rrp9, Rrs1, Rs1, Rsad1, Rsad2, Rsbn1, Rsbn1l, Rsf1, Rskr,
Rsl1, Rsl1d1, Rsl24d1, Rslcan18, Rsph1, Rsph10b, Rsph14, Rsph3a, Rsph3b, Rsph4a, Rsph6a, Rsph9, Rspo1, Rspo2, Rspo3, Rspo4, Rspry1, Rsrc1, Rsrc2, Rsrp1, Rsu1, Rtbdn, Rtca, Rtcb, Rtel1,
Rtf1, Rtf2, Rtkn, Rtkn2, Rtl3, Rtl4, Rtl5, Rtl6, Rtl8b, Rtl8c, Rtn1, Rtn2, Rtn3, Rtn4, Rtn4ip1, Rtn4r, Rtn4rl1, Rtn4rl2, Rtp2, Rtp3, Rtp4, Rtraf, Rttn, Rubcn, Rubcnl,
Rufy1, Rufy2, Rufy3, Rufy4, Rundc1, Rundc3a, Rundc3b, Runx1t1, Runx2, Runx3, Rusc1, Rusc2, Rusf1, Ruvbl1, Ruvbl2, Rwdd1, Rwdd2a, Rwdd2b, Rwdd3, Rwdd4a, Rxfp1, Rxfp2, Rxfp4, Rxra, Rxrb,
Rxrg, Rxylt1, Rybp, Ryk, Ryr1, Ryr2, Ryr3, S100a1, S100a10, S100a11, S100a13, S100a14, S100a16, S100a2, S100a3, S100a4, S100a5, S100a6, S100a8, S100pbp, S1pr1, S1pr2, S1pr3, S1pr4, S1pr5,
Saal1, Sac3d1, Sack1a, Sack1b, Sack1c, Sack1d, Sack1e, Sack1f, Sack1g, Sack1h, Sacm1l, Sacs, Sae1, Safb, Safb2, Sag, Sall2, Sall3, Sall4, Samd1, Samd10, Samd11, Samd12, Samd13, Samd14,
Samd15, Samd3, Samd4, Samd5, Samd8, Samd9l, Samhd1, Samm50, Samsn1, Samtor, Sanbr, Sap25, Sap30, Sap30bp, Sap30l, Sapcd1, Sapcd2, Sar1a, Sar1b, Saraf, Sardh, Sarm1, Sarnp, Sars1, Sars2,
Sart1, Sart3, Sash1, Sash3, Sass6, Sat1, Sat2, Satb1, Satb2, Sav1, Saxo1, Saxo2, Saxo4, Saxo6, Saysd1, Sbds, Sbf1, Sbf2, Sbk1, Sbk2, Sbk3, Sbno1, Sbno2, Sbp, Sbpl,
Sbsn, Sbspon, Sc5d, Scaf1, Scaf11, Scaf4, Scaf8, Scai, Scamp1, Scamp2, Scamp3, Scamp4, Scamp5, Scand1, Scap, Scara3, Scara5, Scarb1, Scarb2, Scarf1, Scarf2, Scart1, Scart2, Sccpdh, Scd1,
Scd2, Scd3, Scd4, Scel, Scfd1, Scfd2, Scg2, Scg3, Scg5, Scgb1a1, Scgb1c1, Scgb2b27, Scgn, Schip1, Scimp, Scin, Sclt1, Scly, Scmh1, Scml2, Scml4, Scn10a, Scn11a, Scn1a, Scn1b,
Scn2a, Scn2b, Scn3a, Scn3b, Scn4a, Scn4b, Scn5a, Scn7a, Scn8a, Scn9a, Scnm1, Scnn1a, Scnn1b, Scnn1g, Sco1, Sco2, Scoc, Scp2, Scpep1, Scrib, Scrn1, Scrn2, Scrn3, Scrt1, Scrt2,
Sct, Scube1, Scube2, Scube3, Scx, Scyl1, Scyl2, Scyl3, Sdad1, Sdc1, Sdc2, Sdc3, Sdc4, Sdcbp, Sdcbp2, Sdccag8, Sde2, Sdf2, Sdf2l1, Sdf4, Sdha, Sdhaf2, Sdhaf3, Sdhaf4, Sdhb,
Sdhc, Sdhd, Sdk1, Sdk2, Sdr16c5, Sdr39u1, Sdr42e1, Sdr9c7, Sds, Sdsl, Sebox, Sec11a, Sec11c, Sec13, Sec14l1, Sec14l2, Sec14l4, Sec14l5, Sec16a, Sec16b, Sec22a, Sec22b, Sec22c, Sec23a, Sec23b,
Sec23ip, Sec24a, Sec24b, Sec24c, Sec24d, Sec31a, Sec31b, Sec61a1, Sec61a2, Sec61b, Sec61bl, Sec61g, Sec62, Sec63, Secisbp2, Secisbp2l, Sectm1b, Seh1l, Sel1l, Sel1l2, Sel1l3, Sele, Selenbp1, Selenbp2, Selenof,
Selenoh, Selenoi, Selenok, Selenom, Selenon, Selenoo, Selenop, Selenos, Selenot, Selenov, Selenow, Sell, Selp, Selplg, Sem1, Sema3a, Sema3b, Sema3c, Sema3d, Sema3e, Sema3f, Sema3g, Sema4a, Sema4b, Sema4c,
Sema4d, Sema4f, Sema4g, Sema5a, Sema5b, Sema6a, Sema6b, Sema6c, Sema6d, Sema7a, Semg1, Senp1, Senp2, Senp3, Senp5, Senp6, Senp7, Senp8, Sephs1, Sephs2, Sepsecs, Septin1, Septin10, Septin11, Septin12,
Septin14, Septin2, Septin3, Septin4, Septin5, Septin6, Septin7, Septin8, Septin9, Serac1, Serbp1, Serf1, Serf2, Sergef, Serhl, Serinc1, Serinc2, Serinc3, Serinc4, Serinc5, Serp1, Serp2, Serpina3f, Serpina3g, Serpina3i,
Serpina6, Serpina9, Serpinb10, Serpinb12, Serpinb1a, Serpinb2, Serpinb5, Serpinb6a, Serpinb6b, Serpinb6e, Serpinb7, Serpinb8, Serpinb9, Serpinc1, Serpind1, Serpine1, Serpine2, Serpinf1, Serpinf2, Serping1, Serpinh1, Serpini1, Sertad1, Sertad2, Sertad3,
Sertad4, Sertm1, Sesn1, Sesn2, Sesn3, Sestd1, Set, Setbp1, Setd1a, Setd1b, Setd2, Setd3, Setd5, Setd6, Setd7, Setdb2, Setmar, Setx, Sez6, Sez6l, Sez6l2, Sf1, Sf3a1, Sf3a2, Sf3a3,
Sf3b1, Sf3b2, Sf3b3, Sf3b4, Sf3b6, Sfi1, Sfmbt1, Sfmbt2, Sfn, Sfpq, Sfr1, Sfrp1, Sfrp2, Sfrp4, Sfrp5, Sfswap, Sft2d1, Sft2d2, Sfta2, Sftpb, Sfxn1, Sfxn2, Sfxn3, Sfxn4, Sfxn5,
Sgca, Sgcb, Sgcd, Sgce, Sgcz, Sgf29, Sgip1, Sgk1, Sgk2, Sgk3, Sgms1, Sgms2, Sgo1, Sgo2, Sgo2b, Sgpl1, Sgpp1, Sgpp2, Sgsh, Sgsm1, Sgsm2, Sgsm3, Sgta, Sgtb, Sh2b1,
Sh2b2, Sh2b3, Sh2d1a, Sh2d1b1, Sh2d2a, Sh2d3c, Sh2d4a, Sh2d4b, Sh2d5, Sh2d6, Sh2d7, Sh3bgr, Sh3bgrl, Sh3bgrl2, Sh3bgrl3, Sh3bp1, Sh3bp2, Sh3bp4, Sh3bp5, Sh3bp5l, Sh3d19, Sh3gl1, Sh3gl2, Sh3gl3, Sh3glb1,
Sh3glb2, Sh3kbp1, Sh3pxd2a, Sh3pxd2b, Sh3rf1, Sh3rf2, Sh3rf3, Sh3tc1, Sh3tc2, Sh3yl1, Shank1, Shank2, Shank3, Sharpin, Shb, Shbg, Shc1, Shc2, Shc3, Shc4, Shcbp1, Shcbp1l, Shd, She, Shf,
Shfl, Shisa2, Shisa3, Shisa4, Shisa5, Shisa6, Shisa7, Shisa8, Shisa9, Shisal1, Shisal2a, Shkbp1, Shld1, Shld2, Shmt1, Shmt2, Shoc2, Shox2, Shpk, Shprh, Shq1, Shroom1, Shroom2, Shroom3, Shroom4,
Siae, Siah1a, Siah1b, Siah2, Siah3, Sidt1, Sidt2, Sigirr, Siglec1, Siglec15, Siglec5, Siglece, Siglecg, Siglech, Siglecl2, Sigmar1, Sik1, Sik2, Sik3, Sike1, Sil1, Sim1, Sim2, Simc1, Sin3a,
Sin3b, Sinhcaf, Sipa1, Sipa1l1, Sipa1l2, Sipa1l3, Sir2l1, Siral2, Sirpa, Sirpd, Sirt1, Sirt2, Sirt3, Sirt4, Sirt6, Sirt7, Sit1, Siva1, Six1, Six2, Six3, Six4, Six5, Six6, Ska1,
Ska2, Ska3, Skap1, Skap2, Ski, Skic2, Skic3, Skic8, Skida1, Skil, Skint8, Skor1, Skor2, Skp1, Skp2, Sla, Sla2, Slain1, Slain2, Slamf1, Slamf6, Slamf7, Slamf8, Slamf9, Slbp,
Slc10a1, Slc10a3, Slc10a4, Slc10a4-ps, Slc10a6, Slc10a7, Slc11a1, Slc11a2, Slc12a2, Slc12a3, Slc12a4, Slc12a5, Slc12a6, Slc12a7, Slc12a8, Slc12a9, Slc13a2, Slc13a3, Slc13a4, Slc13a5, Slc14a1, Slc15a1, Slc15a2, Slc15a3, Slc15a4,
Slc15a5, Slc16a1, Slc16a10, Slc16a11, Slc16a12, Slc16a13, Slc16a14, Slc16a2, Slc16a3, Slc16a4, Slc16a5, Slc16a6, Slc16a8, Slc16a9, Slc17a5, Slc17a6, Slc17a7, Slc17a8, Slc17a9, Slc18a1, Slc18a2, Slc18a3, Slc18b1, Slc19a1, Slc19a2,
Slc19a3, Slc1a1, Slc1a2, Slc1a3, Slc1a4, Slc1a5, Slc1a6, Slc1a7, Slc20a1, Slc20a2, Slc22a12, Slc22a14, Slc22a15, Slc22a16, Slc22a17, Slc22a20, Slc22a21, Slc22a22, Slc22a23, Slc22a3, Slc22a4, Slc22a5, Slc22a8, Slc23a1, Slc23a2,
Slc23a3, Slc23a4, Slc24a2, Slc24a3, Slc24a4, Slc24a5, Slc25a1, Slc25a10, Slc25a11, Slc25a12, Slc25a13, Slc25a14, Slc25a15, Slc25a16, Slc25a17, Slc25a18, Slc25a19, Slc25a2, Slc25a20, Slc25a21, Slc25a22, Slc25a23, Slc25a24, Slc25a25, Slc25a26,
Slc25a27, Slc25a28, Slc25a29, Slc25a3, Slc25a30, Slc25a31, Slc25a32, Slc25a33, Slc25a34, Slc25a35, Slc25a36, Slc25a38, Slc25a39, Slc25a4, Slc25a40, Slc25a41, Slc25a42, Slc25a43, Slc25a44, Slc25a45, Slc25a46, Slc25a5, Slc25a51, Slc25a53, Slc25a54,
Slc26a1, Slc26a10, Slc26a11, Slc26a2, Slc26a4, Slc26a5, Slc26a6, Slc26a7, Slc26a8, Slc26a9, Slc27a1, Slc27a2, Slc27a3, Slc27a4, Slc27a5, Slc27a6, Slc28a2, Slc28a2b, Slc28a3, Slc29a1, Slc29a2, Slc29a3, Slc29a4, Slc2a1, Slc2a12,
Slc2a13, Slc2a2, Slc2a3, Slc2a4, Slc2a5, Slc2a6, Slc2a7, Slc2a8, Slc2a9, Slc30a1, Slc30a10, Slc30a2, Slc30a3, Slc30a4, Slc30a5, Slc30a6, Slc30a7, Slc30a8, Slc30a9, Slc31a1, Slc31a2, Slc32a1, Slc33a1, Slc33a2, Slc34a2,
Slc34a3, Slc35a1, Slc35a2, Slc35a3, Slc35a4, Slc35a5, Slc35b1, Slc35b2, Slc35b3, Slc35b4, Slc35c1, Slc35d1, Slc35d2, Slc35d3, Slc35e1, Slc35e2, Slc35e3, Slc35e4, Slc35f1, Slc35f2, Slc35f3, Slc35f4, Slc35f5, Slc35f6, Slc35g1,
Slc35g2, Slc35g3, Slc35h1, Slc36a1, Slc36a2, Slc36a4, Slc37a1, Slc37a2, Slc37a3, Slc37a4, Slc38a1, Slc38a10, Slc38a11, Slc38a12, Slc38a2, Slc38a3, Slc38a4, Slc38a6, Slc38a7, Slc38a8, Slc38a9, Slc39a1, Slc39a10, Slc39a11, Slc39a13,
Slc39a14, Slc39a2, Slc39a3, Slc39a4, Slc39a5, Slc39a6, Slc39a7, Slc39a8, Slc39a9, Slc3a2, Slc40a1, Slc41a1, Slc41a2, Slc41a3, Slc43a1, Slc43a2, Slc43a3, Slc44a1, Slc44a2, Slc44a3, Slc44a4, Slc44a5, Slc45a1, Slc45a3, Slc45a4,
Slc46a1, Slc46a3, Slc47a1, Slc47a2, Slc48a1, Slc49a3, Slc49a4, Slc4a1, Slc4a10, Slc4a11, Slc4a1ap, Slc4a2, Slc4a3, Slc4a4, Slc4a5, Slc4a7, Slc4a8, Slc50a1, Slc51a, Slc52a2, Slc52a3, Slc5a10, Slc5a11, Slc5a2, Slc5a3,
Slc5a4a, Slc5a5, Slc5a6, Slc5a8, Slc5a9, Slc60a1, Slc60a2a, Slc60a2b, Slc60a2c, Slc61a1, Slc66a1, Slc66a2, Slc66a3, Slc67a1, Slc67a2, Slc68a1, Slc68a2, Slc6a11, Slc6a12, Slc6a13, Slc6a15, Slc6a16, Slc6a17, Slc6a19, Slc6a2,
Slc6a20a, Slc6a20b, Slc6a21, Slc6a3, Slc6a4, Slc6a5, Slc6a6, Slc6a7, Slc6a8, Slc6a9, Slc71a2, Slc72a1, Slc75a1, Slc7a1, Slc7a10, Slc7a11, Slc7a14, Slc7a2, Slc7a4, Slc7a5, Slc7a6, Slc7a6os, Slc7a7, Slc7a8, Slc8a2,
Slc8a3, Slc8b1, Slc9a1, Slc9a2, Slc9a3, Slc9a4, Slc9a5, Slc9a6, Slc9a7, Slc9a8, Slc9a9, Slc9b1, Slc9b2, Slc9d1, Slco1a4, Slco1a5, Slco1a6, Slco1a8, Slco2a1, Slco2b1, Slco3a1, Slco4a1, Slco4c1, Slco5a1, Slco6d1,
Slf1, Slf2, Slfn1, Slfn14, Slfn2, Slfn3, Slfn4, Slfn5, Slfn8, Slfn9, Slirp, Slit1, Slit2, Slit3, Slitrk3, Slitrk4, Slitrk5, Slitrk6, Slk, Slmap, Slpi, Sltm, Slu7, Slx1b, Slx4,
Slx4ip, Slx9, Smad1, Smad2, Smad3, Smad4, Smad5, Smad6, Smad7, Smad9, Smagp, Smap1, Smap2, Smarca1, Smarca4, Smarca5, Smarcad1, Smarcal1, Smarcb1, Smarcc1, Smarcc2, Smarcd1, Smarcd2, Smarcd3, Smarce1,
Smc1a, Smc1b, Smc2, Smc3, Smc4, Smc5, Smc6, Smchd1, Smco1, Smco3, Smco4, Smcr8, Smdt1, Smg1, Smg5, Smg6, Smg7, Smg8, Smg9, Smim1, Smim10l1, Smim10l2a, Smim11, Smim12, Smim13,
Smim14, Smim15, Smim17, Smim19, Smim20, Smim22, Smim24, Smim26, Smim29, Smim3, Smim30, Smim33, Smim41, Smim45, Smim5, Smim7, Smim8, Smn1, Smndc1, Smo, Smoc1, Smoc2, Smok3c, Smox, Smpd1,
Smpd2, Smpd3, Smpd4, Smpd5, Smpdl3a, Smpdl3b, Smr2l, Sms, Smtn, Smtnl1, Smtnl2, Smu1, Smurf1, Smurf2, Smyd1, Smyd2, Smyd3, Smyd4, Smyd5, Snai1, Snai2, Snai3, Snap23, Snap25, Snap29,
Snap47, Snap91, Snapc1, Snapc2, Snapc3, Snapc4, Snapc5, Snapin, Snca, Sncaip, Sncb, Sncg, Snd1, Sned1, Snf8, Snhg11, Snhg16, Snip1, Snn, Snorc, Snph, Snrk, Snrnp200, Snrnp25, Snrnp27
